branched-chain amino acid metabolic process
Caenorhabditis elegans, Gene Ontology annotations

The chemical reactions and pathways involving amino acids containing a branched carbon skeleton, comprising isoleucine, leucine and valine.

Identifier: GO:0009081
Synonyms: branched chain family amino acid metabolism
Parent terms: is a amino acid metabolic process; is a carboxylic acid metabolic process
Child terms with annotated genes: L-leucine metabolic process (6); branched-chain amino acid catabolic process (14)
Aspect: biological process
Evidence codes: IEA electronic annotation

Genes annotated directly (2):
- bcat-1 (Branched-chain-amino-acid aminotransferase, cytosolic): involved in, IEA
- Y44A6D.5 (Branched-chain-amino-acid aminotransferase): involved in, IEA

Further genes annotated to more specific terms (12):
- acdh-6 (putative acyl-CoA dehydrogenase 6)
- alh-8 (putative methylmalonate-semialdehyde/malonate-semialdehyde dehydrogenase)
- B0250.5 (putative 3-hydroxyisobutyrate dehydrogenase, mitochondrial)
- bckd-1A (2-oxoisovalerate dehydrogenase subunit alpha;2-oxoisovalerate dehydrogenase subunit alpha, mitochondrial)
- bckd-1B (2-oxoisovalerate dehydrogenase subunit beta, mitochondrial)
- F13G3.7 (SLC (SoLute Carrier) homolog)
- hach-1 (3-hydroxyisobutyryl-CoA hydrolase, mitochondrial)
- ivd-1 (Isovaleryl-CoA dehydrogenase, mitochondrial)
- mccc-1 (Methylcrotonoyl-CoA carboxylase subunit alpha, mitochondrial)
- mccc-2 (putative methylcrotonoyl-CoA carboxylase beta chain, mitochondrial)
- Y43C5B.3 (SLC (SoLute Carrier) homolog)
- Y71G12B.10 (hydroxymethylglutaryl-CoA lyase)
